Gene list: pla2
Species: Homo sapiens
Database: Harmonizome dataset GeneRIF Biological Term Annotations
Set type: biological term
Association: gene-biological term associations from literature-supported statements describing functions of genes
Measurement: association by literature curation

Genes (28):
ADAM17, ADRB2, APOA1, APOB, APP, BAX, BCL2, FAS, FASLG, ITGA2, ITGA2B, ITGB3, KLRB1, PAFAH1B1, PLA2G1B, PLA2G2A, PLA2G3, PLA2G4A, PLA2G4C, PLA2G4E, PLA2G5, PLA2G6, PPARG, PRDX6, PTGS2,
SFTPA1, SLC6A4, VIM
